peptidyl-proline hydroxylation to 4-hydroxy-L-proline
Arabidopsis thaliana, Gene Ontology annotations

The modification of peptidyl-proline to form 4-hydroxy-L-proline; catalyzed by procollagen-proline,2-oxoglutarate-4-dioxygenase.

Identifier: GO:0018401
Parent terms: is a modified amino acid metabolic process; is a peptidyl-proline hydroxylation; is a non-proteinogenic amino acid metabolic process
Aspect: biological process
Evidence codes: IDA direct assay

Genes annotated directly (2):
- P4H2 (P4H isoform 2): acts upstream of or within, IDA PMID:15528200
- AT-P4H-1 (P4H isoform 1): acts upstream of or within, IDA PMID:11976332
